Organism: Homo sapiens
Source: miEAA, MNDR precursor

microRNAs (19):
hsa-let-7c, hsa-mir-100, hsa-mir-125b-1, hsa-mir-125b-2, hsa-mir-137, hsa-mir-143, hsa-mir-145, hsa-mir-1827, hsa-mir-199a-1, hsa-mir-199a-2, hsa-mir-21, hsa-mir-29a, hsa-mir-29b-1, hsa-mir-29b-2, hsa-mir-335, hsa-mir-34a, hsa-mir-34b, hsa-mir-34c, hsa-mir-375

microRNA set: Carcinoma lung small-cell
